Set: DNA synthesome complex
Species: Homo sapiens
Database: Harmonizome dataset CORUM Protein Complexes
Description: A multi-component enzymatic machine at the replication fork which mediates DNA replication. Includes DNA primase, one or more DNA polymerases, DNA helicases, and other proteins. (Gene Ontology, GO_0030894)
Link: http://mips.helmholtz-muenchen.de/genre/proj/corum/complexdetails.html?id=1001
Set type: protein complex
Association: protein-protein complex associations from curated complexes
Measurement: association by literature curation

Genes (11):
- PRIM1 (DNA primase subunit 1)
- POLA2 (DNA polymerase alpha 2, accessory subunit)
- PCNA (proliferating cell nuclear antigen)
- POLD1 (DNA polymerase delta 1, catalytic subunit)
- LIG1 (DNA ligase 1)
- POLD4 (DNA polymerase delta 4, accessory subunit)
- POLD3 (DNA polymerase delta 3, accessory subunit)
- TOP1 (DNA topoisomerase I)
- POLD2 (DNA polymerase delta 2, accessory subunit)
- PRIM2 (DNA primase subunit 2)
- POLA1 (DNA polymerase alpha 1, catalytic subunit)
